carbohydrate catabolic process
Macaca mulatta, Gene Ontology annotations

The chemical reactions and pathways resulting in the breakdown of carbohydrates, any of a group of organic compounds based of the general formula Cx(H2O)y.

Identifier: GO:0016052
Synonyms: carbohydrate breakdown; carbohydrate catabolism; carbohydrate degradation; catabolic carbohydrate metabolic process; catabolic carbohydrate metabolism
Parent terms: is a carbohydrate metabolic process; is a catabolic process
Child terms with annotated genes: polysaccharide catabolic process (20); glycolytic process (37); oligosaccharide catabolic process (12); alditol catabolic process (6); monosaccharide catabolic process (25)
Aspect: biological process
Evidence codes: IBA biological aspect of ancestor; IEA electronic annotation

Genes annotated directly (1):
- ENOSF1 (enolase superfamily member 1): involved in, IEA; IBA

Genes annotated directly: involved in, IEA (4):
- CTBS (chitobiase)
- GBA3 (glucosylceramidase beta 3)
- LCTL (lactase like)
- NAGA (alpha-N-acetylgalactosaminidase)

Further genes annotated to more specific terms (87):
- RB1CC1 (RB1 inducible coiled-coil 1)
- PGK2 (phosphoglycerate kinase 2)
- PHKA1 (phosphorylase kinase regulatory subunit alpha 1)
- LOC704249 (phosphoglycerate kinase 1 pseudogene)
- GAPDH (glyceraldehyde-3-phosphate dehydrogenase)
- GLB1L (galactosidase beta 1 like)
- GLB1L3 (galactosidase beta 1 like 3)
- TPI1 (triosephosphate isomerase 1)
- RBKS (ribokinase)
- LCT (lactase)
- GAA (alpha glucosidase)
- TREH (trehalase)
- NEU3 (neuraminidase 3)
- UCP2 (uncoupling protein 2)
- NEU1 (neuraminidase 1)
- PGK1 (phosphoglycerate kinase 1)
- LOC696959 (phosphoglycerate mutase 1)
- GCK (glucokinase)
- ATG12 (autophagy related 12)
- HK3 (hexokinase 3)
- PKM (pyruvate kinase M1/2)
- GLB1 (galactosidase beta 1)
- pgi
- PFKL (phosphofructokinase, liver type)
- GALE (UDP-galactose-4-epimerase)
- NUDT5 (nudix hydrolase 5)
- PYGB (glycogen phosphorylase B)
- LOC714548 (phosphoglycerate mutase 1-like)
- ALDOB (aldolase, fructose-bisphosphate B)
- PFKP (phosphofructokinase, platelet)
- PGM2 (phosphoglucomutase 2)
- GAPDHS (glyceraldehyde-3-phosphate dehydrogenase, spermatogenic)
- GK2 (glycerol kinase 2)
- PFKFB2 (6-phosphofructo-2-kinase/fructose-2,6-biphosphatase 2)
- ENO2 (enolase 2)
- MPI (mannose phosphate isomerase)
- AGL (amylo-alpha-1, 6-glucosidase, 4-alpha-glucanotransferase)
- ADPGK (ADP dependent glucokinase)
- GALT (galactose-1-phosphate uridylyltransferase)
- HKDC1 (hexokinase domain containing 1)
- WDR45B (WD repeat domain 45B)
- PYGL (glycogen phosphorylase L)
- A0A1D5R147
- PARP6 (poly(ADP-ribose) polymerase family member 6)
- ENO1 (enolase 1)
- PHKG2 (phosphorylase kinase catalytic subunit gamma 2)
- ATG2B (autophagy related 2B)
- GK5 (glycerol kinase 5)
- SORD (sorbitol dehydrogenase)
- NEU2 (neuraminidase 2)
- PGAM2 (phosphoglycerate mutase 2)
- DHDH (dihydrodiol dehydrogenase)
- MGAM (maltase-glucoamylase)
- HK1 (hexokinase 1)
- SI (sucrase-isomaltase)
- WIPI1 (WD repeat domain, phosphoinositide interacting 1)
- PFKM (phosphofructokinase, muscle)
- WIPI2 (WD repeat domain, phosphoinositide interacting 2)
- HSD17B14 (hydroxysteroid 17-beta dehydrogenase 14)
- MAN2B2 (mannosidase alpha class 2B member 2)
- ENO3 (enolase 3)
- PHKG1 (phosphorylase kinase catalytic subunit gamma 1)
- GLB1L2 (galactosidase beta 1 like 2)
- PKLR (pyruvate kinase L/R)
- GK (glycerol kinase)
- TKFC (triokinase and FMN cyclase)
- LRP5 (LDL receptor related protein 5)
- ATG2A (autophagy related 2A)
- GALM (galactose mutarotase)
- GPI (glucose-6-phosphate isomerase)
- GALK1 (galactokinase 1)
- MGAM2 (maltase-glucoamylase 2 (putative))
- HK2 (hexokinase 2)
- PHKB (phosphorylase kinase regulatory subunit beta)
- NEU4 (neuraminidase 4)
- GABARAPL1 (GABA type A receptor associated protein like 1)
- LOC694593 (enolase 1-like)
- ALDOA (aldolase, fructose-bisphosphate A)
- LOC710798 (pyruvate kinase PKM)
- LOC705001
- ENO4 (enolase 4)
- MAN2C1 (mannosidase alpha class 2C member 1)
- BPGM (bisphosphoglycerate mutase)
- PGAM1 (phosphoglycerate mutase 1)
- PYGM (glycogen phosphorylase, muscle associated)
- ALDOC (aldolase, fructose-bisphosphate C)
- ATG3 (autophagy related 3)
